Relations of Homo sapiens ZNF91 in curated interaction databases, through Pathway Commons

ZNF91 interacts with ARHGAP24 (BioGRID) [PMID 36168627]; CBX3 (BioGRID) [PMID 34079125]; CHMP5 (IntAct/BioGRID/HPRD) [PMID 16730941]; CUL3 (BioGRID) [PMID 35563538]; ELAVL1 (BioGRID) [PMID 19322201]; HTT (IntAct) [PMID 17500595]; NDEL1 (IntAct/BioGRID) [PMID 17043677]; PURG (BioGRID) [PMID 33961781]; SLFN11 (BioGRID) [PMID 33863777]; TRIM28 (BioGRID) [PMID 33961781]; TRIM44 (IntAct/BioGRID) [PMID 28514442, 33961781]; VIRMA (BioGRID) [PMID 29507755]; ZKSCAN8 (BioGRID) [PMID 33961781].